arrestins
Homo sapiens, Harmonizome dataset Phosphosite Textmining Biological Term Annotations

Set type: biological term
Association: protein-biological term associations by occurrence of biological term in abstracts of publications describing phosphosite on protein
Measurement: association by text-mining

Genes (51):
- PPP1R1B (protein phosphatase 1 regulatory inhibitor subunit 1B)
- TPM1 (tropomyosin 1)
- SSTR2 (somatostatin receptor 2)
- MAPK3 (mitogen-activated protein kinase 3)
- MAPK14 (mitogen-activated protein kinase 14)
- ARRB1 (arrestin beta 1)
- PDPK1 (3-phosphoinositide dependent protein kinase 1)
- C5AR2 (complement C5a receptor 2)
- AP2B1 (adaptor related protein complex 2 subunit beta 1)
- BAD (BCL2 associated agonist of cell death)
- PTPN6 (protein tyrosine phosphatase non-receptor type 6)
- TBXA2R (thromboxane A2 receptor)
- DRD2 (dopamine receptor D2)
- SRC (SRC proto-oncogene, non-receptor tyrosine kinase)
- OPRD1 (opioid receptor delta 1)
- CCR5 (C-C motif chemokine receptor 5)
- OPRM1 (opioid receptor mu 1)
- MAPK9 (mitogen-activated protein kinase 9)
- GRM1 (glutamate metabotropic receptor 1)
- CNR1 (cannabinoid receptor 1)
- OPRL1 (opioid related nociceptin receptor 1)
- AKT1 (AKT serine/threonine kinase 1)
- MAPK1 (mitogen-activated protein kinase 1)
- MAPK8 (mitogen-activated protein kinase 8)
- RARB (retinoic acid receptor beta)
- MC4R (melanocortin 4 receptor)
- F2R (coagulation factor II thrombin receptor)
- CCKBR (cholecystokinin B receptor)
- NPHS1 (NPHS1 adhesion molecule, nephrin)
- GRK2 (G protein-coupled receptor kinase 2)
- P2RY1 (purinergic receptor P2Y1)
- SSTR5 (somatostatin receptor 5)
- TRHR (thyrotropin releasing hormone receptor)
- SLC9A5 (solute carrier family 9 member A5)
- DRD4 (dopamine receptor D4)
- PTGER4 (prostaglandin E receptor 4)
- CRHR1 (corticotropin releasing hormone receptor 1)
- OPRK1 (opioid receptor kappa 1)
- C5AR1 (complement C5a receptor 1)
- LHCGR (luteinizing hormone/choriogonadotropin receptor)
- TRPV1 (transient receptor potential cation channel subfamily V member 1)
- CCR7 (C-C motif chemokine receptor 7)
- IGF1R (insulin like growth factor 1 receptor)
- RPS6KA1 (ribosomal protein S6 kinase A1)
- ADRB2 (adrenoceptor beta 2)
- C3AR1 (complement C3a receptor 1)
- MAPK10 (mitogen-activated protein kinase 10)
- TGFBR3 (transforming growth factor beta receptor 3)
- ARRB2 (arrestin beta 2)
- AGTR1 (angiotensin II receptor type 1)
- FSHR (follicle stimulating hormone receptor)
